# C-X-C chemokine receptor CXCR4 signaling pathway (GO:0038159)

Organism: Homo sapiens
Source: miEAA, GO Annotations indirect mature

microRNAs (52):
- hsa-let-7a-5p
- hsa-let-7b-5p
- hsa-let-7c-5p
- hsa-let-7d-5p
- hsa-let-7e-5p
- hsa-let-7f-5p
- hsa-let-7g-5p
- hsa-let-7i-5p
- hsa-miR-10b-3p
- hsa-miR-122-5p
- hsa-miR-1304-3p
- hsa-miR-143-5p
- hsa-miR-187-5p
- hsa-miR-205-5p
- hsa-miR-221-3p
- hsa-miR-222-3p
- hsa-miR-3122
- hsa-miR-3135b
- hsa-miR-3148
- hsa-miR-32-3p
- hsa-miR-3652
- hsa-miR-3913-5p
- hsa-miR-4278
- hsa-miR-4330
- hsa-miR-4430
- hsa-miR-4458
- hsa-miR-4500
- hsa-miR-450a-1-3p
- hsa-miR-4639-3p
- hsa-miR-4643
- hsa-miR-466
- hsa-miR-4668-5p
- hsa-miR-4716-3p
- hsa-miR-4731-3p
- hsa-miR-4789-3p
- hsa-miR-4801
- hsa-miR-504-3p
- hsa-miR-548c-3p
- hsa-miR-548v
- hsa-miR-564
- hsa-miR-5693
- hsa-miR-5698
- hsa-miR-625-5p
- hsa-miR-628-5p
- hsa-miR-6499-3p
- hsa-miR-6513-5p
- hsa-miR-6732-5p
- hsa-miR-6794-3p
- hsa-miR-6794-5p
- hsa-miR-6805-5p
- hsa-miR-891a-3p
- hsa-miR-98-5p
